Thioguanine Metabolism Pathway
Rattus norvegicus, PathWhiz, Enrichment Map gene sets

Identifier: PW000623
Note: members projected from human orthologs

Genes (1):
Hprt1
